Partial thromboplastin time increased (finding)
Homo sapiens, DisGeNET, all sources

UMLS: C0240671
Class: Finding

Score 0.1 to 0.3 (18):
- F2 (coagulation factor II, thrombin)
- F5 (coagulation factor V)
- F8 (coagulation factor VIII)
- F9 (coagulation factor IX)
- F10 (coagulation factor X)
- F11 (coagulation factor XI)
- F12 (coagulation factor XII)
- GATA6 (GATA binding protein 6)
- GGCX (gamma-glutamyl carboxylase)
- HLA-DQA1 (major histocompatibility complex, class II, DQ alpha 1)
- HLA-DQB1 (major histocompatibility complex, class II, DQ beta 1)
- KLKB1 (kallikrein B1)
- PMM2 (phosphomannomutase 2)
- DPM1 (dolichyl-phosphate mannosyltransferase subunit 1, catalytic)
- GNE (glucosamine (UDP-N-acetyl)-2-epimerase/N-acetylmannosamine kinase)
- ALG8 (ALG8 alpha-1,3-glucosyltransferase)
- ALG12 (ALG12 alpha-1,6-mannosyltransferase)
- EFL1 (elongation factor like GTPase 1)
